trichostrongyloidiasis
Mus musculus, Alliance of Genome Resources disease annotations

A parasitic helminthiasis infectious disease that involves parasitic infection of animals and humans by nematodes of the superfamily Trichostrongyloidea.

Identifier: DOID:1255
Synonyms: trichostrongyloidiases
Parent terms: is a parasitic helminthiasis infectious disease; is a Strongylida Infections
Evidence codes: IEA electronic annotation

Associated genes (1):
- Foxp1 (forkhead box P1): marker via orthology, IEA based on Foxp1 (Rno)
